Transcription factor: IRF6 (interferon regulatory factor 6)
Species: Homo sapiens
Database: ChEA3 tissue library, urinary
Content: genes co-expressed with the factor in samples of this tissue

Co-expressed genes (300):
GNA15, ANXA8, GPR87, GJB5, TNS4, GJB3, ITGB4, NECTIN1, LAD1, TRIM29, ANXA8L1, ADGRF4, PERP, CAPNS2, MMP28, PKP3, TP63, KRT19, C1orf74, DQX1, SERPINB5, FXYD3, ZNF385A, SFN, SACK1H,
S100A2, PPP1R13L, CLMB, RAB25, SDCBP2, LYPD3, S100A14, AC093162.5, LAMB3, KRT17, RAB27B, PKP1, FERMT1, GM2A, SDC1, MICAL2, KLF5, KRT6A, JUP, MPZL2, HNRNPA1P33, TNK1, ITGA6, B3GNT5, SMIM22,
ESRP1, LIMK2, NIPAL4, CNOT12, RIOK3, IL20RA, PROM2, TMBIM1, F11R, SACK1B, ALOX15B, CDC42BPG, CAPN1, GALNT3, TMEM40, RP11-544M22.13, RIPK3, PTK6, CBLC, S100A11, ARHGEF5, DUOXA1, DUOX1, IL1A, IL20RB,
SOX15, EGFR, LHX5, RAPGEFL1, XDH, PGLYRP4, KDF1, CDH3, CLCA2, ARHGEF34P, GJB6, P2RY2, CNKSR1, MAPK13, RARG, KRT16P3, PHLDA3, PRICKLE3, CDH1, DAPP1, CHMP4C, BLCAP, IVL, GJB4, ITPKC,
KRT5, HEBP2, NTF4, SERINC2, SSH3, LRATD1, C1orf116, MST1R, CDC50B, LRRC1, MICALL1, KRT16, SH3BP1, FAM110C, IL4R, SNX33, DSC3, MFSD2A, HES2, ST6GALNAC2, MEAK7, FAT2, PPL, CERS3, CORO2A,
SYTL1, CTNND1, BAIAP2L1, FABP5, ZNF750, OVOL1, CRYBG1, VPS4B, DSG3, KLF3, CBY2, DGKA, C22orf23, LRP11, SDR16C5, MALL, EPN3, CRYBG2, NOD2, RHOD, C19orf33, GJB2, EVPL, TTC22, NECTIN4,
PLEKHN1, HS3ST1, EDEM1, EHF, SLC38A2, KRT6B, GRHL2, MAOA, NHSL3, EHBP1L1, TPBG, AHNAK, NSG1, GPD2, SPINT1, PLEK2, CARD17P, INAVA, HR, PGLYRP3, IFNGR1, PGM2, B3GNT3, TMOD3, FAM110A,
DDR1, SEMA4B, TNFRSF21, COL17A1, GPC1, S100A16, ITGA2, AHNAK2, DEF6, CTAGE4, LPAR5, N4BP1, S100P, FZD6, MDFI, EPHA1, PNLIPRP3, ATP2C2, TMEM79, STK24, DUSP7, RHOV, THBD, ZC3H12A, CASP1,
FUT3, NIPAL2, AVPI1, ARHGEF35, KRT14, KRTCAP3, SOWAHC, MAST4, RNASEH2CP1, RNF39, RAB3D, DTX2, CAST, ZDHHC5, RP1-20N18.10, RAP2B, BCL9L, TLR2, LDAF1, TACSTD2, JMJD7, TINCR, STX6, DSG2, MTSS1,
IL36G, MOCOS, ESRP2, IQANK1, SRC, RNASE7, NBEAL2, NET1, TBC1D2, GLULP5, ZNF185, CSTB, PDLIM1, SLC2A1, KHNYN, MYBPHL, RBBP8NL, PTHLH, ABI1, ITPRIPL2, LY6D, ALDH3B2, STN1, ANXA1, RAET1E,
DSP, SAMD9, TAS2R38, FGFBP1, SYPL1, RHBDL2, KRT9, MOB3C, KCNN4, ARHGAP27, S100A9, ALOXE3, A2ML1, IGHV1OR15-6, MYO1D, TMEM184A, FOSL2, FOXQ1, KRT77, CTAGE8, PAK6, MYH14, SERPINB7, SACK1F, KRT17P3,
BICDL2, KRT13, SLC39A6, PLCH2, DTX4, ARAP2, FHIP1A, HTR7, CARD6, CYB5R1, SH3PXD2A, FABP5P7, VANGL1, CSTA, PLEKHA7, KRT87P, INPP1, FRMD8, TFAP2C, MYD88, TMEM87B, ARHGAP23, NIBAN2, RP11-754I20.1, EDARADD
